Organism: Mus musculus
Source: miEAA, miRWalk GO mature

microRNAs (5):
- mmu-miR-15a-5p
- mmu-miR-181a-5p
- mmu-miR-301b-3p
- mmu-miR-34b-5p
- mmu-miR-758-3p

microRNA set: GO0004430 1 phosphatidylinositol 4 kinase activity
